Gene list: periapical
Species: Homo sapiens
Database: Harmonizome dataset GeneRIF Biological Term Annotations
Set type: biological term
Association: gene-biological term associations from literature-supported statements describing functions of genes
Measurement: association by literature curation

Genes (16):
DLL1, FGF2, HES1, HES5, HPSE, IL6, MDK, MMP2, MMP3, MMP9, NOTCH1, NOTCH2, PHEX, TNF, TNFRSF11B, TNFSF11
